triglyceride acyl-chain remodeling
Homo sapiens, Gene Ontology annotations

Remodeling the acyl chains of triacylglycerol, through sequential deacylation and re-acylation reactions, to generate triacylglycerol containing different types of fatty acid acyl chains.

Identifier: GO:0036153
Synonyms: triacylglycerol acyl-chain remodeling; triglyceride acyl-chain remodelling
Parent terms: is a triglyceride metabolic process; is a acylglycerol acyl-chain remodeling
Aspect: biological process
Evidence codes: IDA direct assay

Genes annotated directly (1):
- PNPLA3 (patatin like domain 3, 1-acylglycerol-3-phosphate O-acyltransferase): involved in, IDA PMID:24511104
